embryonic Malpighian tubule Type II cell
Drosophila melanogaster, FlyBase phenotype annotations (phenotypic class, or the anatomical structure affected)

Type II cell of the embryonic Malpighian tubules. These cells show a cuboidal-shaped morphology.

Identifier: FBbt:00005645
Parent terms: is a embryonic specialized Malpighian tubule cell; is a Malpighian tubule Type II cell

Genes whose perturbation gives this phenotype (1):
- hth (homothorax): hth<64-1> PMID:23821438
